# Axonal degeneration

Organism: Homo sapiens
Source: DisGeNET, all sources
Class: Finding

Score 0.1 to 0.3 (17):
SERPING1, DNM2, GJB1, IGHMBP2, NAGA, CTDP1, TFG, SEPTIN9, SETX, TRIM2, TXN2, FLVCR1, GDAP1, APTX, TTC19, SH3TC2, LRSAM1

UMLS: C1837496
